HDX (highly divergent homeobox)
Homo sapiens, ChEA3 tissue library, other lower GI

Content: genes co-expressed with the factor in samples of this tissue

Co-expressed genes (300):
ZNF883, IFT70A, WDR89, RAB40A, ANKRD18EP, CREB1, OBI1, ZNF322, RNF2, ZNF256, ERCC8, KLRA1P, ZKSCAN2, LL22NC03-80A10.6, IFT70B, MOSMO, RAB11FIP2, ROCK1, DONSON, CCSAP, ZFP90, BMS1P22, SMURF2, RP11-266K4.1, TTBK2,
ZNF718, PIP4P2, ALG10, ALG1L2, TAOK1, GNRHR, FAM220A, OR2C3, GRPEL2, STX6, WRN, ZNF614, ZNF845, C21orf91, PGGT1B, ZNF23, RP5-1021I20.4, GOLM2, ARHGAP11B, B4GALT6, ZNF140, DPY19L4, BEND3, SPIN4, EIF2AK3,
XX-CR54.1, MOB1A, ORC3, PFN1P2, FAM149B1, ZNF137P, MRPS31P4, RP11-1023L17.1, RP11-815J4.6, ZNF761, SEC22B, METTL15, TAF1A, CYP2U1, CSNK1A1, VDAC1P8, OSGEPL1, USP31, THUMPD3, STXBP4, PLGLB1, DDIT4L, TMEM128, ANKRD6, ZSCAN20,
ANKEF1, C3orf38, TMF1, C5orf34, ZNF404, ZNF286B, TEX21P, RP5-1173I20.1, LDHAL6FP, MFAP3, RASGRP1, ARK2N, ADO, C2orf69, CHSY3, CTD-2083E4.5, ZNF518A, API5, RXYLT1, NOL10, ARHGAP42, AASDHPPT, PTEN, RCAN3, LRRC37A6P,
ZNF699, ZNF28, BEND3P1, ZNF550, NANP, UBE2Q2, GPATCH2L, NBEAP3, CASP8AP2, RP11-204M4.2, RP11-335G20.7, LHX4, HYCC2, CTD-2331H12.8, SNX18P3, SLC30A5, HDAC9, ATP10D, MCMDC2, L3HYPDH, RP11-504P24.3, CC2D2B, ANKRD20A19P, RPS6KB1, RMDN2,
RBM12B, TPTE2P2, DUXAP8, ZDHHC20, ROCK1P1, ERLEC1P1, SLC6A17, TLCD4-RWDD3, ZNF267, CSNK1A1P1, KIAA1549L, AC011043.1, ZNF702P, CTC-471F3.5, ITPRIPL2, CBLL1, BCLAF3, ADCY10P1, PUS7L, SYT16, ZNF569, NAB1, DPY19L2P2, RAB28P5, ZBED5,
ZNF286A, FBXL13, ZCCHC7, ALG10B, CTC-459F4.6, AGGF1, RP11-160C18.2, HLA-L, KLHL42, CECR7, ZNF649, TAC4, RP11-496H1.1, TMEM167A, MTERF1, WEE2, SLC38A6, TSC22D2, FPGT-TNNI3K, ACBD3, RAB18, NAF1, GUSBP1, TPTEP1, GNPNAT1,
RAD50, GPR63, PDE6C, NSUN3, ZNF816, RP11-484L7.1, EPB41L5, DNAJC27, SEPTIN14P19, ZKSCAN7, STAT4, SNX16, HNRNPU, CTDSPL2, ZNF571, KLRC4-KLRK1, ZNF260, ZNF41, ZNF17, FBXW11, AC093616.4, RIC1, ZNF519, MYO1H, ZNF736,
ATP5F1AP10, TBCE, STAM, CTD-2104P17.1, LRRC37BP1, NPAP1, RMP64, HLTF, G2E3, ZNF354C, RPRD1A, NARS2, ZC3H12B, DENND6A, HDHD2, HERC5, ZNF805, SIAH1, CDC27, DTWD1, DET1, LRRC37A17P, ZNF564, OIP5, DUXAP9,
GPR137B, RASGRF2, PLEKHA2, MAP4K5, P2RY1, TAB3, HAUS6, SMG1P6, ZNF717, POT1, PEX1, SMAD1, NPM1P37, RUNX2, AC007875.2, RP11-271K11.5, CHM, ZNF470, SPTLC1, CNTN4, RP11-814E24.3, ANKRD18DP, CSNK2A1, PRKRA, CYP2G1P,
CCDC144NL, SMAD5, CIBAR1, AC009120.3, DHX57, LRP8, L3MBTL3, TMC3, MIER3, ITFG1, ZNF596, EHBP1, RFESD, MRPS31P5, CBR4, NDUFV2P1, ZFP1, CPEB2, ATF2, RP11-481A20.10, METTL6, SCAMP1, CEP170, ABC14-864958H18.2, BMS1P10,
ZNF780B, TMED7-TICAM2, HAPSTR1, RAP2C, ZNF549, PALB2, LRRC7, ZNF559-ZNF177, HNRNPA1P16, FAM91A1, LMLN, SUGT1P3, ZNF512, CH17-64J14.4, LRRC8B, BEND6, RP11-240B13.2, OFCC1, RRN3, ZNF229, ZNF441, ZNF107, RPL23AP17, ZRANB1, PAXBP1
